Organism: Mus musculus
Source: TransmiR v3, literature

Activated microRNAs (1):
- mmu-mir-218-1: PMID 23226307

Regulated microRNAs, direction not stated (3):
- mmu-mir-335: PMID 23226307
- mmu-mir-678: PMID 23226307
- mmu-mir-719: PMID 23226307

Transcription factor: Tbx5 (T-box 5)
